Organism: Mus musculus
Source: miEAA, miRWalk GO mature

microRNAs (15):
mmu-miR-124-3p, mmu-miR-125b-5p, mmu-miR-136-5p, mmu-miR-149-5p, mmu-miR-17-5p, mmu-miR-19b-3p, mmu-miR-24-3p, mmu-miR-26a-5p, mmu-miR-301b-3p, mmu-miR-30e-5p, mmu-miR-324-3p, mmu-miR-340-5p, mmu-miR-34b-5p, mmu-miR-541-5p, mmu-miR-7b-5p

microRNA set: GO0034968 histone lysine methylation
